Organism: Homo sapiens
Source: Enrichr library ARCHS4 TFs Coexp
Set type: genes whose expression correlates most with the named gene across public RNA-seq samples
Resource: http://amp.pharm.mssm.edu/archs4

Genes (299):
ABCA7, ABTB1, AC005154.7, AC009336.19, AC018755.18, AC138035.3, ACBD7, ACIN1, ADA2, ADAR, ADGRE3, ADGRE5, ADGRG3, AGMAT, AL928654.7, ALOX5, ALOX5AP, ALPL, ALX4, ANKHD1-EIF4EBP3, APPL2, AQP9, ARAP1, ARAP3, ARHGAP9,
ARHGEF25, ARMCX5, ATG16L2, B4GALNT1, BTD, CBX7, CCR3, CD300A, CDC50B, CDK4, CEACAM3, CH507-9B2.9, CHAMP1, CHMP2A, CNN2, COL5A2, CPZ, CR1, CSF2RB, CSF3R, CSNK1D, CTC-479C5.12, CTD-3035D6.1, CTD-3088G3.8, CTD-3214H19.4,
CTDSP2, CXCR1, CXCR2, CYP2D8P, DCTN2, DCUN1D2, DENND3, DHX34, DKK2, DNAJC14, DNMT3B, DRC2, DRD5P2, DTX3, DYSF, EDNRA, ELP5, EPB41, FAM157A, FCGR3A, FCGR3B, FCRL3, FFAR2, FKBP15, FMNL1,
FOXO4, FPR1, FPR2, FRAT1, FRAT2, FRMPD1, FRY, FURIN, FXR2, FZD1, GANAB, GCC1, GFPT2, GIMAP6, GIPC3, GLT1D1, GMIP, GOLGA5P1, GP5, GPC4, GTF2IP11, HAX1, HCG27, HHLA1, HOXD1,
HSCB, HSD17B1, IGF2BP3, IGF2R, IGLC6, IL10RB, ING4, INSC, ITPK1, JAML, KANK2, KDM2A, KIAA0232, KLF2, KPNB1, KRABD4, KSR1, LARP1, LCP2, LGSN, LILRB3, LIN28A, LITAF, LMNB1, LRFN3,
LRRK1, LRRK2, LTA4H, MAML1, MAP2K2, MAP3K3, MARCHF8, MARS1, MBD6, MCL1, MDM2, MEFV, MEOX2, MKRN1, MMP25, MNDA, MRGPRF, MTND2P12, MXD1, MYO1F, NADK, NBEAL2, NCF1, NCF1B, NCF1C,
NCF2, NFAM1, NIBAN1, NLRP6, NSD1, NTNG2, NUDCD2, OR4K5, OR52K3P, OS9, P2RY11, P2RY13, PBX2, PEAK3, PFKFB4, PFKM, PHC1, PIP4K2C, PITPNC1, PKD2L2, PKDCC, PLA2G2C, PLEKHG3, PLTP, PODXL,
POLE4, POU5F1, POU5F1P3, PPP2R5A, PPP4R3A, PREX1, PROK2, PRPF40A, PTCH1, PTCHD4, PTGDR, PTPRC, PTPRJ, PTRH1, PYHIN1, R3HDM4, RAD23A, RAET1E, RASGRP4, RASSF2, RASSF5, RBM19, RC3H2, RCC2, RESF1,
RIPOR2, RNF149, RNF222, RP1-229K20.5, RP11-120K18.3, RP11-176H8.1, RP11-206L10.2, RP11-34P13.15, RP11-365F18.1, RP11-368M16.6, RP11-402P6.13, RP11-47G11.2, RP11-47I22.4, RP11-611O2.3, RP11-788M5.3, RP11-814E24.3, RPL22, RPL32P3, RPL5P29, RPS6KA1, RSBN1L, RSU1, SDF2L1, SEC14L1, SEPHS1,
SETX, SFPQ, SHC1, SIGLEC5, SLC13A4, SLC25A32, SLC25A37, SLC45A4, SLC6A6, SLC7A3, SMAP2, SMARCE1, SMARCE1P2, SMCHD1, SORL1, SOSTDC1, SPATA20P1, SPINDOC, SSH2, SYNE4, TAF5L, TBC1D14, TBC1D5, TEAD2, TFDP1,
TFE3, TGFB2, TGFBR1, TIPARP, TLR1, TLR4, TLR6, TLR8, TMEM154, TMEM71, TMUB1, TNFRSF10C, TNFRSF1A, TOR1A, TRAF3IP3, TRANK1, TRAPPC10, TRDC, TREM1, TREML2, TREML4, TRIM6, TRIM71, TSFM, TSPAN32,
TSSK4, TUBB4BP3, UBE2V2, UBE3B, USF2, USP7, VASP, VCF1, VCL, VNN2, VRTN, VSIR, WDR26, WIF1, XPO6, XXBAC-BCX360G3.2, XXBAC-BPG541D20.6, XXBAC-BPG554J19.2, ZDHHC18, ZFTRAF1, ZNF157, ZNF689, ZSCAN10, ZYX

Gene list: GLI1 human tf ARCHS4 coexpression
